Aspergillus fumigatus Af293: curated Gene Ontology annotations (part 3 of 4)
Source: UniProt-GOA
Evidence codes: EXP inferred from experiment; IC inferred by curator; IDA direct assay; IEP expression pattern; IGC genomic context; IGI genetic interaction; IMP mutant phenotype; IPI physical interaction; ISA sequence alignment; ISM sequence model; ISO sequence orthology; ISS sequence or structural similarity; NAS non-traceable author statement; RCA reviewed computational analysis; TAS traceable author statement

fatty acid oxidation (biological process, GO:0019395)
- AFUA_6G07740 (Peroxisomal biogenesis factor (PEX11)): acts upstream of or within, ISO PMID:16978390

ferricrocin biosynthetic process (biological process, GO:0031171)
- hapX: acts upstream of or within, IMP PMID:20941352
- NRPS2: acts upstream of or within, IMP PMID:22106303
- sidI: acts upstream of or within, IMP PMID:22106303

fumagillin biosynthetic process (biological process, GO:1902086)
- AFUA_8G00500 (Acetate-CoA ligase): acts upstream of or within, IGC PMID:23488861
- psoF: acts upstream of or within, IGC PMID:23488861
- af480 (Dioxygenase af480): acts upstream of or within, IGC PMID:23488861
- AFUA_8G00430 (EthD domain-containing protein): acts upstream of or within, IGC PMID:23488861
- pptA: involved in, IMP PMID:28720735
- af470 (Monooxygenase af470): acts upstream of or within, IGC PMID:23488861
- fumR (C6 finger transcription factor fumR): acts upstream of or within, IGC PMID:23488861; acts upstream of or within, IMP PMID:24116213; acts upstream of or within, IMP PMID:24082142
- af520 (Fumagillin beta-trans-bergamotene synthase af520): acts upstream of or within, IMP PMID:23488861
- AFUA_8G00460 (Methionine aminopeptidase): acts upstream of or within, IGC PMID:23488861
- af510 (Multifunctional cytochrome P450 monooxygenase af510): acts upstream of or within, IGC PMID:23488861
- af380 (Polyketide transferase af380): acts upstream of or within, IGC PMID:23488861

fumigaclavine C biosynthetic process (biological process, GO:1900809)
- easG: involved in, IDA PMID:20526482
- pptA: involved in, IMP PMID:28720735
- easN: involved in, IDA PMID:19672909
- easF: involved in, IDA PMID:23435153
- fmqC (Nonribosomal peptide synthetase fmqC): acts upstream of or within, IMP PMID:22344643
- easC (Catalase easC): acts upstream of or within, IMP PMID:21409592; involved in, IDA PMID:23435153
- easD: acts upstream of or within, IDA PMID:20039019
- easA: involved in, IDA PMID:20526482
- dmaW: involved in, IDA PMID:23435153
- easM: involved in, IDA PMID:26972831
- easE (FAD-linked oxidoreductase easE): acts upstream of or within, IMP PMID:21409592; acts upstream of or within, IDA PMID:23435153
- easL: involved in, IDA PMID:16397874

fumiquinazoline C biosynthetic process (biological process, GO:1900781)
- fmqD (FAD-linked oxidoreductase fmqD): involved in, IDA PMID:21899262
- pptA: involved in, IMP PMID:28720735
- fmqC: acts upstream of or within, IDA PMID:20804163; acts upstream of or within, IGC PMID:20804163; acts upstream of or within, IMP PMID:24612080
- fmqE (MFS transporter fmqE): involved in, IMP PMID:24612080
- fmqB (FAD-dependent monooxygenase fmqB): involved in, IDA PMID:20804163
- fmqA (Nonribosomal peptide synthetase fmqA): acts upstream of or within, IMP PMID:24612080; involved in, IDA PMID:20225828

fumitremorgin B biosynthetic process (biological process, GO:1900772)
- ftmA: acts upstream of or within, IDA PMID:19373974
- ftmH: acts upstream of or within, IDA PMID:18683158
- ftmD: acts upstream of or within, IMP PMID:23649274

fungal-type cell wall organization (biological process, GO:0031505)
- AFUA_3G05650: acts upstream of or within, IMP PMID:20545865
- AFUA_4G12970 (oryzin): acts upstream of or within, IMP PMID:25687931
- mnt1: acts upstream of or within, IMP PMID:18708564
- AFUA_8G02130: acts upstream of or within, ISA PMID:20543062
- sitA: acts upstream of or within, IMP PMID:25911225
- nsdD (GATA-type transcription factor nsdD): acts upstream of or within, IMP PMID:20348388
- AFUA_3G06450: acts upstream of or within, IMP PMID:17905922
- gel1: acts upstream of or within, ISA PMID:20543062
- ptcB: acts upstream of or within, IMP PMID:25597841
- pmrA: acts upstream of or within, IMP PMID:20097742
- AFUA_3G13200: acts upstream of or within, ISA PMID:20543062
- chsE: acts upstream of or within, IMP PMID:22964252
- pkcA (Protein kinase C): acts upstream of or within, IDA PMID:26295576
- AFUA_3G08990 (Cell surface protein): acts upstream of or within, IMP PMID:20656913
- AFUA_6G12410: acts upstream of or within, IGI with AspGD:ASPL0000102948, AspGD:ASPL0000109488 PMID:24429506; acts upstream of or within, ISA PMID:20543062
- ireA: acts upstream of or within, IMP PMID:22028661
- gel2: acts upstream of or within, IMP PMID:15916615

fungal-type cell wall organization or biogenesis (biological process, GO:0071852)
- AFUA_2G12200: acts upstream of or within, IGI with AspGD:ASPL0000103934 PMID:21210869
- AFUA_5G08570: acts upstream of or within, IGI with AspGD:ASPL0000103934 PMID:21210869
- mpkA: acts upstream of or within, IMP PMID:17981060

fungal-type cell wall polysaccharide biosynthetic process (biological process, GO:0051278)
- gmt1: acts upstream of or within, IMP PMID:23139423

galactomannan biosynthetic process (biological process, GO:0051070)
- AFUA_5G10780: involved in, IMP PMID:24257745

galactosaminogalactan biosynthetic process (biological process, GO:0106218)
- AFUA_3G07910: acts upstream of or within, IMP PMID:24257745
- AFUA_5G10780: acts upstream of or within, IMP PMID:24257745

gliotoxin biosynthetic process (biological process, GO:2001310)
- gliK (Gamma-glutamyl cyclotransferase gliK): acts upstream of or within, IMP PMID:22903976
- gliM (O-methyltransferase gliM): involved in, TAS PMID:22094977
- gliF (Cytochrome P450 monooxygenase gliF): involved in, TAS PMID:22094977
- pptA: involved in, IMP PMID:28720735
- gliT: acts upstream of or within, IMP PMID:20548963
- gliJ (Dipeptidase gliJ): involved in, TAS PMID:22094977
- gliG: acts upstream of or within, IMP PMID:21749092
- gliI: acts upstream of or within, IMP PMID:22936680
- gliP (Nonribosomal peptide synthetase gliP): acts upstream of or within, IMP PMID:16757745; acts upstream of or within, IMP PMID:18199036; acts upstream of or within, IMP PMID:21966496
- gliN (N-methyltransferase gliN): involved in, TAS PMID:22094977

glucosylceramide catabolic process (biological process, GO:0006680)
- AFUA_3G08820: involved in, IDA PMID:22072709

helvolic acid biosynthetic process (biological process, GO:1900812)
- helB2 (Cytochrome P450 monooxygenase helB2): involved in, IDA PMID:29158519
- helD1 (Acyltransferase helD1): involved in, IDA PMID:29158519
- helB4 (Cytochrome P450 monooxygenase helB4): involved in, IDA PMID:29158519
- helE (3-ketosteroid 1-dehydrogenase helE): involved in, IDA PMID:29158519
- helD2 (Acyltransferase helD2): involved in, IDA PMID:29158519
- helB1 (Cytochrome P450 monooxygenase helB1): involved in, IDA PMID:29158519
- helA: involved in, IDA PMID:29158519
- helC (Short chain dehydrogenase helC): involved in, IDA PMID:29158519
- helB3 (Cytochrome P450 monooxygenase helB3): involved in, IDA PMID:29158519

hydrogen peroxide catabolic process (biological process, GO:0042744)
- aspf3: involved in, IDA PMID:27624005

hyphal growth (biological process, GO:0030448)
- AFUA_3G05650: acts upstream of or within, IMP PMID:20545865
- AFUA_5G11230: acts upstream of or within, IMP PMID:18606827; acts upstream of or within, IMP PMID:21278230
- AFUA_4G04180: acts upstream of or within, IMP PMID:8953267
- pkaR: acts upstream of or within, IMP PMID:19124579
- AFUA_6G04670: acts upstream of or within, IGI with AspGD:ASPL0000104926 PMID:21217201
- chsG: acts upstream of or within, IMP PMID:8736545
- mpkA: acts upstream of or within, IMP PMID:17981060; acts upstream of or within, IMP PMID:19715768
- chsE: acts upstream of or within, IMP PMID:9126623
- sun1: acts upstream of or within, IMP PMID:23508952
- rasB: acts upstream of or within, IMP PMID:16339716

intein-mediated protein splicing (biological process, GO:0016539)
- AFUA_2G03030 (DOD-type homing endonuclease domain-containing protein): acts upstream of or within, IDA PMID:15304322

intracellular calcium ion homeostasis (biological process, GO:0006874)
- AFUA_1G10880 (Calcium-transporting ATPase): acts upstream of or within, IMP PMID:22649543

intracellular iron ion homeostasis (biological process, GO:0006879)
- AFUA_4G12530 (Calcium transporter): acts upstream of or within, IGI with AspGD:ASPL0000103489, AspGD:ASPL0000108185 PMID:23151814; acts upstream of or within, IMP PMID:23151814
- freB: acts upstream of or within, IGI with AspGD:ASPL0000108185 PMID:21840411
- NRPS2: acts upstream of or within, IMP PMID:19376908
- srbA: acts upstream of or within, IMP PMID:22144905
- sreA: acts upstream of or within, IMP PMID:18721228
- sidA: acts upstream of or within, IMP PMID:16113265; acts upstream of or within, IMP PMID:19376908

intracellular zinc ion homeostasis (biological process, GO:0006882)
- AFUA_1G10080 (C2H2-type domain-containing protein): acts upstream of or within, IMP PMID:17542914

iron-sulfur cluster assembly (biological process, GO:0016226)
- nar1: involved in, ISS

mRNA cis splicing, via spliceosome (biological process, GO:0045292)
- cwc2: involved in, ISS

mannitol metabolic process (biological process, GO:0019594)
- AFUA_4G14450: involved in, IC PMID:18983992
- mpdA: involved in, IC PMID:18452897; involved in, IC PMID:18983992

mannose metabolic process (biological process, GO:0006013)
- pmi1: acts upstream of or within, IMP PMID:19574302

mannosyl-inositol phosphorylceramide biosynthetic process (biological process, GO:0051999)
- AFUA_6G04680: acts upstream of or within, IMP PMID:19822220

mating (biological process, GO:0007618)
- nsdD: acts upstream of or within, IMP PMID:20348388
- AFUA_3G06170 (HMG box domain-containing protein): acts upstream of or within, IMP PMID:20348388

melanin biosynthetic process (biological process, GO:0042438)
- ayg1 (Heptaketide hydrolyase ayg1): acts upstream of or within, IMP PMID:19703288
- arp2: acts upstream of or within, IMP PMID:19703288
- alb1: involved in, IMP PMID:28720735; acts upstream of or within, IMP PMID:19939494; acts upstream of or within, IMP PMID:19703288
- abr1 (Multicopper oxidase abr1): acts upstream of or within, IMP PMID:19703288
- hppD: acts upstream of or within, IMP PMID:19028908
- arp1: acts upstream of or within, IMP PMID:19703288
- abr2: acts upstream of or within, IMP PMID:19703288

melanin biosynthetic process from tyrosine (biological process, GO:0006583)
- hmgX: acts upstream of or within, IMP PMID:22046314

melanin metabolic process (biological process, GO:0006582)
- AFUA_1G15440 (alpha-1,3-glucan synthase): acts upstream of or within, IMP PMID:16531086

mitochondrial magnesium ion transmembrane transport (biological process, GO:0045016)
- mrs2: involved in, ISS

mitotic sister chromatid biorientation (biological process, GO:1990758)
- ndc80: involved in, ISS

monoatomic ion transmembrane transport (biological process, GO:0034220)
- AFUA_4G02970: acts upstream of or within, IDA PMID:23996062

mycotoxin biosynthetic process (biological process, GO:0043386)
- gliK: acts upstream of or within, IEP PMID:15979823; acts upstream of or within, IGC PMID:15979823
- gliM: acts upstream of or within, IEP PMID:15979823; acts upstream of or within, IGC PMID:15979823
- gliF: acts upstream of or within, IEP PMID:15979823; acts upstream of or within, IGC PMID:15979823
- gliZ (C6 finger domain transcription factor gliZ): acts upstream of or within, IEP PMID:15979823; acts upstream of or within, IGC PMID:15979823; acts upstream of or within, IMP PMID:21612254
- gliT: acts upstream of or within, IEP PMID:15979823; acts upstream of or within, IDA PMID:20593880; acts upstream of or within, IGC PMID:15979823
- gliJ: acts upstream of or within, IEP PMID:15979823; acts upstream of or within, IGC PMID:15979823
- gliG: acts upstream of or within, IEP PMID:15979823; acts upstream of or within, IGC PMID:15979823; acts upstream of or within, IMP PMID:21513890
- gliI: acts upstream of or within, IEP PMID:15979823; acts upstream of or within, IGC PMID:15979823
- gliP: acts upstream of or within, IEP PMID:15979823; acts upstream of or within, IDA PMID:17154540; acts upstream of or within, IGC PMID:15979823
- gliN: acts upstream of or within, IEP PMID:15979823; acts upstream of or within, IGC PMID:15979823

negative regulation of asexual sporulation resulting in formation of a cellular spore (biological process, GO:0043944)
- rhbA: acts upstream of or within, IMP PMID:12704156
- AFUA_1G05210: acts upstream of or within, IMP PMID:19915845

negative regulation of conidiophore development (biological process, GO:0070794)
- AFUA_1G01970: acts upstream of or within, IMP PMID:22970834
- AFUA_4G10860: acts upstream of or within, IMP PMID:22970834
- veA: acts upstream of or within, IMP PMID:22970834

negative regulation of iron ion transport (biological process, GO:0034757)
- sreA: acts upstream of or within, IMP PMID:18721228

negative regulation of nuclear division (biological process, GO:0051784)
- pkaR: acts upstream of or within, IMP PMID:19124579

negative regulation of sexual sporulation resulting in formation of a cellular spore (biological process, GO:0043942)
- AFUA_1G01970: acts upstream of or within, IMP PMID:22970834
- AFUA_4G10860: acts upstream of or within, IMP PMID:22970834
- veA: acts upstream of or within, IMP PMID:22970834

nitrate transmembrane transport (biological process, GO:0015706)
- AFUA_1G12850: acts upstream of or within, ISS PMID:9508795

nonribosomal peptide biosynthetic process (biological process, GO:0019184)
- NRPS5 (Nonribosomal peptide synthetase 5): acts upstream of or within, ISM PMID:16962256
- NRPS6 (Nonribosomal peptide synthetase 6): acts upstream of or within, ISM PMID:16962256
- NRPS14 (PKS-NRPS hybrid synthetase psoA): acts upstream of or within, ISM PMID:16962256
- NRPS3: acts upstream of or within, ISM PMID:16962256
- NRPS4: acts upstream of or within, ISM PMID:16962256
- NRPS7 (Nonribosomal peptide synthetase 7): acts upstream of or within, ISM PMID:16962256
- fmqC: acts upstream of or within, ISM PMID:16962256
- NRPS2: acts upstream of or within, ISM PMID:16962256
- NRPS9 (Nonribosomal peptide synthetase 9): acts upstream of or within, ISM PMID:16962256
- ftmA: acts upstream of or within, ISM PMID:16962256
- NRPS8 (Nonribosomal peptide synthetase 8): acts upstream of or within, ISM PMID:16962256
- gliP: acts upstream of or within, IDA PMID:17154540; acts upstream of or within, ISM PMID:16962256; acts upstream of or within, IMP PMID:17154540
- fmqA: acts upstream of or within, ISM PMID:16962256

nuclear migration (biological process, GO:0007097)
- AFUA_5G11230: acts upstream of or within, IMP PMID:18606827

obsolete protein exit from endoplasmic reticulum (biological process, GO:0032527)
- AFUA_3G10940: acts upstream of or within, ISO PMID:16978390

oxylipin biosynthetic process (biological process, GO:0031408)
- ppoA: acts upstream of or within, IMP PMID:17906293

pectin catabolic process (biological process, GO:0045490)
- galA: involved in, ISS
- pgaX: involved in, ISS
- xghA: involved in, IDA PMID:16844780
- plyA: involved in, ISS
- pgaA: involved in, ISS
- rhgB: involved in, ISS
- pgxC: involved in, ISS
- pelB: involved in, ISS
- pgxB: involved in, ISS
- pelA: involved in, ISS
- pgaB: involved in, ISS
- AFUA_1G17220: involved in, ISS

peptide catabolic process (biological process, GO:0043171)
- AFUA_2G07520: involved in, ISS

peroxisome organization (biological process, GO:0007031)
- AFUA_2G01130: acts upstream of or within, ISO PMID:16978390

phospholipid translocation (biological process, GO:0045332)
- AFUA_4G02970: acts upstream of or within, IDA PMID:23996062

pigment biosynthetic process (biological process, GO:0046148)
- ayg1: acts upstream of or within, IMP PMID:10515939
- arp2: acts upstream of or within, IMP PMID:10515939
- alb1: acts upstream of or within, IMP PMID:9832321; acts upstream of or within, IMP PMID:10515939
- abr1: acts upstream of or within, IMP PMID:10515939
- arp1: acts upstream of or within, IMP PMID:10515939; acts upstream of or within, IMP PMID:9383199
- abr2: acts upstream of or within, IMP PMID:10515939

pigment metabolic process involved in developmental pigmentation (biological process, GO:0043324)
- ctpA (Copper-transporting ATPase ctpA): acts upstream of or within, IMP PMID:24123270
- pptA: acts upstream of or within, IMP PMID:21195204

polyketide catabolic process (biological process, GO:0030640)
- ayg1: acts upstream of or within, IMP PMID:11350964

positive regulation of DNA-templated transcription (biological process, GO:0045893)
- xlnR (Xylanolytic transcriptional activator xlnR): involved in, ISS
- AFUA_1G10080: acts upstream of or within, IMP PMID:17542914
- prtT (Transcriptional activator of proteases prtT): involved in, IMP PMID:19564390; involved in, IMP PMID:19564385

positive regulation of RNA splicing (biological process, GO:0033120)
- cwc2: involved in, ISS

positive regulation of asexual sporulation resulting in formation of a cellular spore (biological process, GO:0043945)
- AFUA_2G12200: acts upstream of or within, IMP PMID:15322014
- pkaR: acts upstream of or within, IMP PMID:16861675
- abaA: acts upstream of or within, IMP PMID:20966095
- AFUA_3G11250: acts upstream of or within, IMP PMID:19220748
- veA: acts upstream of or within, IMP PMID:16002655

positive regulation of cell cycle (biological process, GO:0045787)
- cwc2: involved in, ISS

positive regulation of cellular response to oxidative stress (biological process, GO:1900409)
- sebA: acts upstream of or within, IMP PMID:22345349

positive regulation of conidiophore development (biological process, GO:0070795)
- AFUA_2G00660: acts upstream of or within, IMP PMID:22678624

positive regulation of conidium formation (biological process, GO:0075307)
- ricA: acts upstream of or within, IMP PMID:23002107

positive regulation of fumagillin biosynthetic process (biological process, GO:1902092)
- fumR: acts upstream of or within, IMP PMID:24082142; acts upstream of or within, IMP PMID:24116213

positive regulation of gliotoxin biosynthetic process (biological process, GO:1900691)
- AFUA_5G12210 (G protein complex beta subunit SfaD): acts upstream of or within, IMP PMID:19915845
- gliZ: acts upstream of or within, IMP PMID:17030582
- AFUA_1G05210: acts upstream of or within, IMP PMID:19915845
- AFUA_2G02540 (BZIP domain-containing protein): acts upstream of or within, IMP PMID:23671611
- veA: acts upstream of or within, IMP PMID:23087369
- laeA (Secondary metabolism regulator laeA): acts upstream of or within, IMP PMID:16151250

positive regulation of pseurotin A biosynthetic process (biological process, GO:1900851)
- fumR: acts upstream of or within, IMP PMID:24082142

positive regulation of secondary metabolite biosynthetic process (biological process, GO:1900378)
- nscR (C6 finger domain transcription factor nscR): acts upstream of or within, IMP PMID:23649940; acts upstream of or within, IMP PMID:23368997

positive regulation of sexual sporulation resulting in formation of a cellular spore (biological process, GO:0043941)
- nsdD: acts upstream of or within, IMP PMID:18757566

positive regulation of siderophore biosynthetic process (biological process, GO:1900706)
- AFUA_6G02910: acts upstream of or within, IMP PMID:23825660

positive regulation of sulfur utilization (biological process, GO:0045883)
- AFUA_4G06530 (BZIP domain-containing protein): acts upstream of or within, IMP PMID:24009505

positive regulation of transcription by RNA polymerase II (biological process, GO:0045944)
- crzA: acts upstream of or within, IMP PMID:18298443
- hacA: involved in, IMP PMID:19132084

post-translational protein modification (biological process, GO:0043687)
- AFUA_6G04210: acts upstream of or within, IMP PMID:19090038

prostaglandin biosynthetic process (biological process, GO:0001516)
- ppoC (Linoleate 10R-lipoxygenase): acts upstream of or within, IMP PMID:16040966
- ppoA: acts upstream of or within, IMP PMID:16040966

protein O-linked glycosylation via mannose (biological process, GO:0035269)
- AFUA_3G06450: acts upstream of or within, IMP PMID:17905922
- pmt4: involved in, IMP PMID:20398215

protein catabolic process (biological process, GO:0030163)
- dscA (DSC E3 ubiquitin ligase complex subunit A): acts upstream of or within, IMP PMID:23104569
- dscC (DSC E3 ubiquitin ligase complex subunit C): acts upstream of or within, IMP PMID:23104569
- prtT: acts upstream of or within, IMP PMID:19564390; acts upstream of or within, IMP PMID:19564385

protein folding (biological process, GO:0006457)
- AFUA_4G12850: acts upstream of or within, IMP PMID:22163332

protein histidyl modification to diphthamide (biological process, GO:0017183)
- cbr1: involved in, ISS
- dph3: involved in, ISS
- dph2: involved in, ISS
- dph5 (Diphthine methyl ester synthase): involved in, ISS
- dph1: involved in, ISS

protein homotetramerization (biological process, GO:0051289)
- easD: involved in, ISS

protein import into peroxisome matrix (biological process, GO:0016558)
- AFUA_1G03560: acts upstream of or within, ISO PMID:16978390
- AFUA_2G16730: acts upstream of or within, ISO PMID:16978390

protein import into peroxisome matrix, docking (biological process, GO:0016560)
- AFUA_1G15400: acts upstream of or within, ISO PMID:16978390
- AFUA_3G10190 (Peroxisomal membrane protein PEX14): acts upstream of or within, ISO PMID:16978390

protein import into peroxisome matrix, receptor recycling (biological process, GO:0016562)
- AFUA_2G01130: acts upstream of or within, ISO PMID:16978390
- AFUA_3G08000: acts upstream of or within, ISO PMID:16978390
- AFUA_2G10150: acts upstream of or within, ISO PMID:16978390

protein import into peroxisome membrane (biological process, GO:0045046)
- AFUA_5G06300: acts upstream of or within, ISO PMID:16978390
- AFUA_3G10940: acts upstream of or within, ISO PMID:16978390

protein maturation (biological process, GO:0051604)
- yae1 (Protein yae1): involved in, ISS

protein targeting to peroxisome (biological process, GO:0006625)
- AFUA_8G05160: acts upstream of or within, ISO PMID:16978390
- AFUA_1G15400: acts upstream of or within, ISO PMID:16978390
- AFUA_2G08410 (Peroxin 8 N-terminal domain-containing protein): acts upstream of or within, ISO PMID:16978390
- AFUA_5G06300: acts upstream of or within, ISO PMID:16978390
- AFUA_3G08000: acts upstream of or within, ISO PMID:16978390

protein transport to vacuole involved in ubiquitin-dependent protein catabolic process via the multivesicular body sorting pathway (biological process, GO:0043328)
- hulA: involved in, ISS

protein ubiquitination (biological process, GO:0016567)
- hulA: involved in, ISS

proteolysis (biological process, GO:0006508)
- AFUA_3G02970: acts upstream of or within, IDA PMID:21349972
- pepA: acts upstream of or within, IMP PMID:9229335
- sed1 (Tripeptidyl-peptidase sed1): acts upstream of or within, IMP PMID:16517617
- cym1: involved in, ISS

proton transmembrane transport (biological process, GO:1902600)
- AFUA_3G07640 (Plasma membrane ATPase): acts upstream of or within, IMP PMID:11850239

pseurotin A biosynthetic process (biological process, GO:1900790)
- NRPS14: acts upstream of or within, IMP PMID:17722120
- fumR: acts upstream of or within, IMP PMID:24082142

purine nucleobase transport (biological process, GO:0006863)
- AFUA_7G05910: acts upstream of or within, IMP PMID:17881254

pyruvate fermentation to ethanol (biological process, GO:0019655)
- AFUA_3G06300: acts upstream of or within, IMP PMID:21183690
- pdcA (Pyruvate decarboxylase): acts upstream of or within, IMP PMID:21811407
- AFUA_5G06240 (alcohol dehydrogenase): acts upstream of or within, IMP PMID:21811407

rRNA processing (biological process, GO:0006364)
- grc3: involved in, ISS

regulation of DNA-templated transcription (biological process, GO:0006355)
- srbA: acts upstream of or within, IMP PMID:22006005

regulation of asexual sporulation (biological process, GO:0034305)
- AFUA_5G11230: acts upstream of or within, IMP PMID:18606827; acts upstream of or within, IMP PMID:14732259

regulation of asexual sporulation resulting in formation of a cellular spore (biological process, GO:0043943)
- AFUA_5G11230: acts upstream of or within, IMP PMID:21278230
- AFUA_6G02690 (C2H2-type domain-containing protein): acts upstream of or within, IMP PMID:24728192

regulation of ergosterol biosynthetic process (biological process, GO:0032443)
- AFUA_4G06240 (Cytochrome b5 heme-binding domain-containing protein): acts upstream of or within, IMP PMID:26908577
- AFUA_1G16510 (Cytochrome b5 heme-binding domain-containing protein): acts upstream of or within, IMP PMID:26908577
- AFUA_3G10490 (Cytochrome b5 heme-binding domain-containing protein): acts upstream of or within, IMP PMID:26908577

regulation of fungal-type cell wall organization (biological process, GO:0060237)
- AFUA_3G11250: acts upstream of or within, IMP PMID:19220748

regulation of gliotoxin biosynthetic process (biological process, GO:1900689)
- AFUA_6G02690: acts upstream of or within, IMP PMID:24728192

regulation of melanin biosynthetic process (biological process, GO:0048021)
- mpkA: acts upstream of or within, IMP PMID:19715768

regulation of mitotic nuclear division (biological process, GO:0007088)
- AFUA_5G11230: acts upstream of or within, IMP PMID:14732259

regulation of nitrogen utilization (biological process, GO:0006808)
- AFUA_6G01970 (GATA-type domain-containing protein): acts upstream of or within, IMP PMID:9669338

regulation of protein catabolic process (biological process, GO:0042176)
- prtT: involved in, IMP PMID:19564390; involved in, IMP PMID:19564385

regulation of protein ubiquitination (biological process, GO:0031396)
- creD (Probable HECT-type ubiquitin ligase-interacting protein creD): involved in, ISS

regulation of secondary metabolic process (biological process, GO:0043455)
- laeA: acts upstream of or within, IMP PMID:16151250; acts upstream of or within, IMP PMID:17432932
- AFUA_3G12890 (Zn(2)-C6 fungal-type domain-containing protein): acts upstream of or within, IMP PMID:23360537

regulation of secondary metabolite biosynthetic process (biological process, GO:1900376)
- AFUA_5G12210: acts upstream of or within, IMP PMID:19915845
- gliZ: acts upstream of or within, IMP PMID:17030582
- AFUA_1G05210: acts upstream of or within, IMP PMID:19915845
- laeA: acts upstream of or within, IMP PMID:15075281

regulation of sexual sporulation resulting in formation of a cellular spore (biological process, GO:0043940)
- AFUA_3G06170: acts upstream of or within, IGI with AspGD:ASPL0000076781 PMID:18245277

regulation of transcription by RNA polymerase II (biological process, GO:0006357)
- AFUA_6G04670: acts upstream of or within, IMP PMID:21217201

replication fork reversal (biological process, GO:0071932)
- rad5: involved in, ISS

response to host (biological process, GO:0075136)
- alb1: acts upstream of or within, IEP PMID:11553585

response to temperature stimulus (biological process, GO:0009266)
- AFUA_1G03992 (Thermotolerance protein): acts upstream of or within, IMP PMID:15338574

response to unfolded protein (biological process, GO:0006986)
- AFUA_2G04620 (Endoplasmic reticulum chaperone BiP): involved in, ISS PMID:9370263

response to wounding (biological process, GO:0009611)
- lah (Leashin): acts upstream of or within, IMP PMID:23869404
- hexA (Woronin body major protein hexA): acts upstream of or within, IMP PMID:23869404

response to zinc ion (biological process, GO:0010043)
- AFUA_1G01550: acts upstream of or within, IEP PMID:15879518; acts upstream of or within, IMP PMID:15879518
- AFUA_2G03860: acts upstream of or within, IEP PMID:15879518; acts upstream of or within, IMP PMID:15879518

secondary metabolic process (biological process, GO:0019748)
- AFUA_6G12110 (Chorismate-utilising enzyme C-terminal domain-containing protein): acts upstream of or within, IGC PMID:20804163
- fgnA (Fumigermin synthase): acts upstream of or within, NAS PMID:22228366
- AFUA_3G02670 (Carrier domain-containing protein): acts upstream of or within, NAS PMID:22228366
- NRPS5: acts upstream of or within, NAS PMID:22228366
- AFUA_8G01640 (Carrier domain-containing protein): acts upstream of or within, NAS PMID:22228366
- AFUA_4G14380 (Thioredoxin-like fold domain-containing protein): acts upstream of or within, IGC PMID:19216560
- NRPS6: acts upstream of or within, NAS PMID:22228366
- AFUA_1G17740 (Polyketide synthase): acts upstream of or within, NAS PMID:22228366
- NRPS14: acts upstream of or within, NAS PMID:22228366
- NRPS3: acts upstream of or within, NAS PMID:22228366
- AFUA_6G12100 (CN hydrolase domain-containing protein): acts upstream of or within, IGC PMID:20804163
- helB2: acts upstream of or within, IGC PMID:19216560
- tpcC (Atrochrysone carboxylic acid synthase): acts upstream of or within, NAS PMID:22228366
- helD1: acts upstream of or within, IGC PMID:19216560
- NRPS4: acts upstream of or within, NAS PMID:22228366
- AFUA_3G01410 (Polyketide synthase): acts upstream of or within, NAS PMID:22228366
- nscA (Non-reducing polyketide synthase nscA): acts upstream of or within, NAS PMID:22228366
- NRPS7: acts upstream of or within, NAS PMID:22228366
- helB4: acts upstream of or within, IGC PMID:19216560
- AFUA_3G02570 (Polyketide synthase): acts upstream of or within, NAS PMID:22228366
- AFUA_3G02530 (Ketosynthase family 3 (KS3) domain-containing protein): acts upstream of or within, NAS PMID:22228366
- helE: acts upstream of or within, IGC PMID:19216560
- fmqC: acts upstream of or within, NAS PMID:22228366
- NRPS2: acts upstream of or within, NAS PMID:22228366
- AFUA_6G12090 (Heterokaryon incompatibility domain-containing protein): acts upstream of or within, IGC PMID:20804163
- helD2: acts upstream of or within, IGC PMID:19216560
- AFUA_5G10120 (Carrier domain-containing protein): acts upstream of or within, NAS PMID:22228366
- NRPS9: acts upstream of or within, NAS PMID:22228366
- AFUA_6G08560 (Carrier domain-containing protein): acts upstream of or within, NAS PMID:22228366
- AFUA_3G14700 (Polyketide synthase): acts upstream of or within, NAS PMID:22228366
- spyA (Non-reducing polyketide synthase spyA): acts upstream of or within, NAS PMID:22228366
- encA: acts upstream of or within, NAS PMID:22228366
- alb1: acts upstream of or within, NAS PMID:22228366
- helB1: acts upstream of or within, IGC PMID:19216560
- AFUA_2G01290 (Polyketide synthase): acts upstream of or within, NAS PMID:22228366
- helA: acts upstream of or within, IGC PMID:19216560
- helC: acts upstream of or within, IGC PMID:19216560
- ftmA: acts upstream of or within, RCA PMID:22228366
- pyr2 (Non-reducing polyketide synthase pyr2): acts upstream of or within, NAS PMID:22228366
- NRPS8: acts upstream of or within, NAS PMID:22228366
- helB3: acts upstream of or within, IGC PMID:19216560
- gliP: acts upstream of or within, NAS PMID:22228366
- AFUA_2G05760 (3-oxoacyl-[acyl-carrier-protein] synthase): acts upstream of or within, NAS PMID:22228366
- fmqA: acts upstream of or within, NAS PMID:22228366; acts upstream of or within, IGC PMID:20804163
